Cell type: Stem cell, Bile duct
Species: Homo sapiens
Database: CellMarker 2.0
Cell Ontology: CL:0000034
Papers: Bile-Derived Organoids From Patients With Primary Sclerosing Cholangitis Recapitulate Their Inflammatory Immune Profile. Hepatology (Baltimore, Md.) 2019 (PMID 30561836)
Tissue: Bile duct
Condition: normal

Marker genes (1):
- LGR5 (leucine rich repeat containing G protein-coupled receptor 5): experiment (PMID 30561836)
